GO term: anion binding
Species: Drosophila melanogaster
Database: Gene Ontology annotations
Description: Binding to an anion, a charged atom or group of atoms with a net negative charge.
Identifier: GO:0043168
Parent terms: is a ion binding
Child terms with annotated genes: inositol hexakisphosphate binding (4); phosphatidylserine binding (9); ATP binding (667); GTP binding (161); phosphatidylinositol-3,4,5-trisphosphate binding (5); FMN binding (12); phosphatidylinositol-5-phosphate binding (3); AMP binding (3); GDP binding (3); pyridoxal phosphate binding (33); cAMP binding (3); cGMP binding (3); thiamine pyrophosphate binding (5); phosphopantetheine binding (3); carboxylic acid binding (40); phosphatidylinositol binding (32); cyclic-di-GMP binding (1); phosphate ion binding (1); sulfate binding (1); glutathione binding (3); ADP binding (4); flavin adenine dinucleotide binding (68); 2',3'-cyclic GMP-AMP binding (1); fructose-6-phosphate binding (1); phosphatidylinositol-4-phosphate binding (8); phosphatidic acid binding (7); NADPH binding (1); NAD+ binding (9); NADH binding (2); inositol 1,4,5 trisphosphate binding (4); acyl-CoA binding (12); 3',2'-cyclic GMP-AMP binding (1); phosphatidylglycerol binding (1); ceramide 1-phosphate binding (2); phosphatidylinositol bisphosphate binding (48)
Aspect: molecular function
Further genes annotated only to more specific terms: 1100
Evidence codes: IEA electronic annotation; ISS sequence or structural similarity

Genes annotated directly (2):
- CG17919 (uncharacterized protein): enables, ISS PMID:20131378
- Iyd (Iodotyrosine deiodinase): enables, IEA
